# Spinal Muscular Atrophy, Facioscapulohumeral Type

Organism: Rattus norvegicus
Source: Rat Genome Database disease ontology annotations
Evidence codes: ISO sequence orthology

Genes annotated directly (1):
- Plekhg5 (pleckstrin homology and RhoGEF domain containing G5): ISO from ClinVar

Identifier: DOID:9004930
Synonyms: FSHSMA
Parent terms: is a spinal muscular atrophy
